Organism: Homo sapiens
Source: BloodGen3 blood transcription modules
Method: co-expression across 16 blood transcriptome conditions

Genes (20):
- EMP1 (epithelial membrane protein 1)
- ZNF408 (zinc finger protein 408)
- NR2F6 (nuclear receptor subfamily 2 group F member 6)
- CACNB3 (calcium voltage-gated channel auxiliary subunit beta 3)
- IKZF4 (IKAROS family zinc finger 4)
- SLC35B4 (solute carrier family 35 member B4)
- HS.527515
- FGF18 (fibroblast growth factor 18)
- CTIF (cap binding complex dependent translation initiation factor)
- PACS2 (phosphofurin acidic cluster sorting protein 2)
- TKFC (triokinase and FMN cyclase)
- DHDDS (dehydrodolichyl diphosphate synthase subunit)
- P3H4 (prolyl 3-hydroxylase family member 4 (inactive))
- TRAF2 (TNF receptor associated factor 2)
- COL9A2 (collagen type IX alpha 2 chain)
- TPPP3 (tubulin polymerization promoting protein family member 3)
- FAM86B1 (family with sequence similarity 86 member B1 (gene/pseudogene))
- GM2A (ganglioside GM2 activator)
- ZKSCAN3 (zinc finger with KRAB and SCAN domains 3)
- P4HTM (prolyl 4-hydroxylase, transmembrane)

Module: M16.97 Cell death
Module aggregate: A17
